Organism: Homo sapiens
Source: ChEA3 tissue library, colon
Content: genes co-expressed with the factor in samples of this tissue

Co-expressed genes (300):
PIK3C3, ATM, ZBTB37, PCNX4, TUT4, USP15, DDHD1, DMTF1, N4BP2L2, ZNF780B, MTMR9, ZNF621, RICTOR, UBN2, ARIH1, KANSL1, USP49, NKTR, ZNF548, NAIP, LRRC37A2, RP11-124L9.2, ICE2, PPIP5K2, USP33,
CLASP2, CCDC66, ZNF788P, NPHP3, POLK, CEP135, ATF7IP, DPY19L3, MYCBP2, SHPRH, YTHDC2, SMG1, ZFYVE26, DZIP3, UHRF2, S100PBP, WDFY3, ALG10B, FNTA, JMJD1C, LRP2BP, SCLT1, SPP2, TBC1D32, MED28,
ABI2, ANGEL2, PAN3, BCAS3, SRGAP2C, AGO3, ZNF559, CCT6A3P, BRWD1, SFT2D2, KRABD5, FBXO22, TYW5, ARID1B, CYSLTR1, UBAP1L, ICA1L, ATP9B, ODF2L, ZFP14, FBXL20, DENND4A, STK3, ALPK1, ZNF264,
ZKSCAN8, RP11-10O17.1, PIAS2, ZNF738, CPLANE1, USP34, GOLGA8R, LRCH3, LRRC37A4P, CFAP54, PCNX2, KCNC4, INTS3, BCO2, RABGAP1L, BRAF, ZFYVE16, ZNF519, SOD2, CCDC39, RUFY2, ZNF107, ASB14, KPNA5, HELB,
ZNF431, EYS, TAS2R4, RBM26, ARL17A, MORC4, PFN1P2, AL023806.1, KCTD18, PUS7L, PARP6, TMEM182, ZNF37BP, DDHD2, THADA, TMEM212, MPV17L, C9orf72, SMCHD1, MIPOL1, RPAP2, RP11-288H12.3, MDM4, INTS6, MAB21L3,
RAB21, SBF2, BTAF1, GOLGA8N, SCAF11, DNAJC10, DPY19L2P2, SMAD2, ATP6V0A2, CAPS2, C8orf44, NBPF9, STARD8, IMPG2, USP25, ARSG, TEX9, RUFY3, TRIM66, FER, BEST1, CCDC171, ORC4, RASAL2, HERC2P9,
LRIG2, ZGRF1, NPIPB9, ZNF207, CEP97, TRIM52, KCNB1, STK4, SUPT20H, PIKFYVE, ZNF562, SHC4, FSIP2, SNX27, ZSCAN30, VPS13B, DGKH, MMS22L, RP11-47I22.4, OR4A14P, CHD2, ZNF8, CSPG4P12, TMEM45A, CCDC125,
ATXN2, STXBP4, SCART1, CNTNAP3B, FAM241A, KIAA1328, CFLAR, ASB3, ARL10, VPS8, ZNF670-ZNF695, ZNF708, SENP6, LCORL, GPALPP1, CEP162, ZNF594, WDPCP, NXPE3, CEP68, PCNX1, FRK, DMXL2, RAPGEF6, DHX57,
ABRAXAS1, MAK, ZNF589, NEDD4, MGA, RP11-646I6.3, WDR11, OLA1P3, RAD51D, PHF20L1, ZNG1A, GIT2, ZNF776, RNF115, HTN3, ZNF765, RRN3P1, OMG, CNOT2, GOLGA6L9, TTLL7, DDX60L, C3orf62, RP11-98J23.1, KYNU,
MLLT10, KIAA0825, RGS17, SLC16A7, ZNF470, CAPRIN2, ST3GAL2, HIF1AN, TMEM154, ZNF101, POU5F2, CA5B, DLEU1, ADAMTSL3, TTN, KIAA1958, ZC3H6, TMEM106B, ASTN2, GTF2IRD2, FBXL2, GRK3, RPGRIP1L, STK33, MYSM1,
LRRTM2, NFAT5, ZNF224, NCBP3, ZFC3H1, LRRC37B, BLOC1S6, XRCC2, SLC13A4, BPTF, WHAMMP2, CENPC, ZNF83, CDKL5, FAM227A, RP11-15J10.8, ZNF445, RBM28, AL590235.1, RP11-749H20.3, REL, SCD5, ZNF121, C4orf36, YPEL1,
ZNF37A, MBTD1, HYPK, CTD-3088G3.8, NRDE2, RANBP17, RGPD6, ATF7IP2, MARCHF7, CNTLN, RP11-632K20.7, VENTX, KAT7, ARID2, NR2C2, MYO9A, STAG3, SECISBP2, BAZ2B, UNC80, GVQW1, SMG1P1, TRIM22, GPR22, JARID2

Transcription factor: ZNF117 (zinc finger protein 117)
